Gene list: Lymphangiectasis
Species: Homo sapiens
Database: Enrichr library Rare Diseases GeneRIF Gene Lists
Set type: genes associated with a disease
Resource: https://www.ncbi.nlm.nih.gov/gene/about-generif

Genes (14):
- ADAMTS3 (ADAM metallopeptidase with thrombospondin type 1 motif 3)
- CCBE1 (collagen and calcium binding EGF domains 1)
- FAT4 (FAT atypical cadherin 4)
- FGFR3 (fibroblast growth factor receptor 3)
- FLT4 (fms related receptor tyrosine kinase 4)
- FOXC2 (forkhead box C2)
- HGF (hepatocyte growth factor)
- MET (MET proto-oncogene, receptor tyrosine kinase)
- PIEZO1 (piezo type mechanosensitive ion channel component 1 (Er blood group))
- RBCK1 (RANBP2-type and C3HC4-type zinc finger containing 1)
- RNF31 (ring finger protein 31)
- SOS1 (SOS Ras/Rac guanine nucleotide exchange factor 1)
- SOX18 (SRY-box transcription factor 18)
- VEGFC (vascular endothelial growth factor C)
